neutral amino acid, sodium:proton antiporter activity
Bos taurus, Gene Ontology annotations

Enables the transfer of a solute or solutes from one side of a membrane to the other according to the reaction: H+(in) + amino acid(out) + Na+(out) = H+(out) + amino acid(in) + Na+(in).

Identifier: GO:0140893
Synonyms: amino acid-coupled Na+/H+ exchanger activity
Parent terms: is a sodium:proton antiporter activity
Aspect: molecular function
Evidence codes: ISS sequence or structural similarity

Genes annotated directly (1):
- SLC38A5 (solute carrier family 38 member 5): enables, ISS
